Organism: Macaca mulatta
Source: Gene Ontology annotations
Aspect: biological process
Evidence codes: IEA electronic annotation

Genes annotated directly (1):
- ZWINT (ZW10 interacting kinetochore protein): involved in, IEA

GO term: homologous chromosome orientation in meiotic metaphase I
The cell cycle process in which the sister centromeres and kinetochores of one chromosome are fused and orientated so the chromosomes attach to microtubules that emanate from the same spindle pole. This process ensures that homologous l chromosomes are segregated at anaphase of meiosis I.
Identifier: GO:0031619
Parent terms: is a chromosome localization; part of meiotic metaphase I homologous chromosome alignment
